# neutral amino acid, sodium:proton antiporter activity

Organism: Sus scrofa
Source: Gene Ontology annotations
Aspect: molecular function
Evidence codes: IEA electronic annotation

Enables the transfer of a solute or solutes from one side of a membrane to the other according to the reaction: H+(in) + amino acid(out) + Na+(out) = H+(out) + amino acid(in) + Na+(in).

Genes annotated directly (1):
- SLC38A5 (solute carrier family 38 member 5): enables, IEA

Identifier: GO:0140893
Synonyms: amino acid-coupled Na+/H+ exchanger activity
Parent terms: is a sodium:proton antiporter activity
